GO term: tRNA (5-carboxymethyluridine(34)-5-O)-methyltransferase activity
Species: Drosophila melanogaster
Database: Gene Ontology annotations
Description: Catalysis of the reaction: 5-(carboxymethyl)uridine34 in tRNA + S-adenosyl-L-methionine = 5-(2-methoxy-2-oxoethyl)uridine34 in tRNA + S-adenosyl-L-homocysteine. The methylation occurs on the modified base.
Identifier: GO:0106335
Parent terms: is a tRNA (uridine) methyltransferase activity
Aspect: molecular function
Evidence codes: IBA biological aspect of ancestor; IEA electronic annotation

Genes annotated directly (2):
- CG17807 (uncharacterized protein): enables, IBA
- fid (fire dancer): enables, IEA; IBA
